# positive regulation of secretion

Organism: Gallus gallus
Source: Gene Ontology annotations
Aspect: biological process
Evidence codes: IEA electronic annotation

Any process that activates or increases the frequency, rate or extent of the controlled release of a substance from a cell or a tissue.

Genes annotated directly (1):
- ACSL3 (acyl-CoA synthetase long chain family member 3): involved in, IEA

Further genes annotated to more specific terms (120):
- A0A8V0XY91
- A0A8V0YJ50
- AACS (acetoacetyl-CoA synthetase)
- ABCB11 (ATP binding cassette subfamily B member 11)
- ABCC8 (ATP binding cassette subfamily C member 8)
- ABCG1 (ATP binding cassette subfamily G member 1)
- ADAM9 (ADAM metallopeptidase domain 9)
- ADCY8 (adenylate cyclase 8)
- ADCYAP1 (adenylate cyclase activating polypeptide 1)
- ANKRD1 (ankyrin repeat domain 1)
- AP1G1 (adaptor related protein complex 1 gamma 1 subunit)
- AQP1 (aquaporin 1)
- ARF6 (ADP ribosylation factor 6)
- ATP13A2 (ATPase 13A2)
- AVPR1B (arginine vasopressin receptor 1B)
- BMP2 (bone morphogenetic protein 2)
- BMP4 (bone morphogenetic protein 4)
- BMP7 (bone morphogenetic protein 7)
- C1QTNF1 (C1q and TNF related 1)
- C1QTNF3 (C1q and TNF related 3)
- C2CD2L (C2CD2 like)
- CACNA1F (calcium voltage-gated channel subunit alpha1 F)
- CACNA1G (calcium voltage-gated channel subunit alpha1 G)
- CACNA1S (calcium voltage-gated channel subunit alpha1 S)
- CACNA2D1 (calcium voltage-gated channel auxiliary subunit alpha2delta 1)
- CACNG4 (calcium voltage-gated channel auxiliary subunit gamma 4)
- CADPS (calcium dependent secretion activator)
- CADPS2 (calcium dependent secretion activator 2)
- CAPN10 (calpain 10)
- CARTPT (CART prepropeptide)
- CD2AP (CD2 associated protein)
- CHMP2A (charged multivesicular body protein 2A)
- CRHR1 (corticotropin releasing hormone receptor 1)
- CYP19A1 (cytochrome P450 family 19 subfamily A member 1)
- DNM1L (dynamin 1 like)
- DOC2B (double C2 domain beta)
- DTNBP1 (dystrobrevin binding protein 1)
- EDN3 (endothelin 3)
- EFNA5 (ephrin A5)
- EXPH5 (exophilin 5)
- FFAR4 (free fatty acid receptor 4)
- FGB (fibrinogen beta chain)
- FGG (fibrinogen gamma chain)
- FGR (FGR proto-oncogene, Src family tyrosine kinase)
- FRMD4A (FERM domain containing 4A)
- FSHR (follicle stimulating hormone receptor)
- FUT10 (fucosyltransferase 10)
- FUT11 (fucosyltransferase 11)
- GAL (galanin and GMAP prepropeptide)
- GCG (glucagon)
- GCK (glucokinase)
- GHRL (ghrelin/obestatin prepropeptide)
- GNRH1 (gonadotropin releasing hormone 1)
- GOLPH3L (golgi phosphoprotein 3 like)
- GPER1 (G protein-coupled estrogen receptor 1)
- GPR158 (G protein-coupled receptor 158)
- GPRC6A (G protein-coupled receptor class C group 6 member A)
- GRIN2B (glutamate ionotropic receptor NMDA type subunit 2B)
- GRP (gastrin releasing peptide)
- HGS (hepatocyte growth factor-regulated tyrosine kinase substrate)
- HYAL3 (hyaluronoglucosaminidase 3)
- IGF1 (insulin like growth factor 1)
- INHBB (inhibin beta B subunit)
- ISL1 (ISL LIM homeobox 1)
- ITGB2 (integrin subunit beta 2)
- LAMP1 (lysosomal associated membrane protein 1)
- LEP (leptin)
- LOC121110414 (corticoliberin-like)
- LRRC8A (leucine rich repeat containing 8 VRAC subunit A)
- MC5R (melanocortin 5 receptor)
- MCU (mitochondrial calcium uniporter)
- MIF (macrophage migration inhibitory factor)
- MLXIPL (MLX interacting protein like)
- MYH10 (myosin, heavy chain 10, non-muscle)
- NEUROD1 (neuronal differentiation 1)
- NKX3-1 (NK3 homeobox 1)
- NMB (neuromedin B)
- P2RY2 (purinergic receptor P2Y2)
- PLA2G10 (phospholipase A2 group X)
- PLA2R1 (phospholipase A2 receptor 1)
- PPID (peptidylprolyl isomerase D)
- PTPN23 (protein tyrosine phosphatase, non-receptor type 23)
- RAB3A (RAB3A, member RAS oncogene family)
- RAB7A (RAB7A, member RAS oncogene family)
- RAC1 (ras-related C3 botulinum toxin substrate 1 (rho family, small GTP binding protein Rac1))
- RBP4 (retinol binding protein 4)
- RFX6 (regulatory factor X6)
- RPH3A (rabphilin 3A)
- RPH3AL (rabphilin 3A-like (without C2 domains))
- SDC1 (syndecan 1)
- SDC4 (syndecan 4)
- SDCBP (syndecan binding protein)
- SELENOT (selenoprotein T)
- SLC2A2 (solute carrier family 2 member 2)
- SNF8 (SNF8, ESCRT-II complex subunit)
- SNX4 (sorting nexin 4)
- SOX11 (SRY-box 11)
- SPP1 (secreted phosphoprotein 1)
- STAM (signal transducing adaptor molecule)
- STX1A (syntaxin 1A)
- SYT4 (synaptotagmin 4)
- SYTL4 (synaptotagmin like 4)
- TCF7L2 (transcription factor 7-like 2 (T-cell specific, HMG-box))
- TGFB1 (transforming growth factor beta 1)
- TGFB2 (transforming growth factor beta 2)
- TGFB3 (transforming growth factor beta 3)
- TGFBR2 (transforming growth factor beta receptor 2)
- TLR4 (toll like receptor 4)
- TM7SF3 (transmembrane 7 superfamily member 3)
- TMED10 (transmembrane p24 trafficking protein 10)
- TMEM181 (transmembrane protein 181)
- TNFRSF11A (TNF receptor superfamily member 11a)
- TNFSF11 (tumor necrosis factor superfamily member 11)
- TRPM5 (transient receptor potential cation channel, subfamily M, member 5)
- UNC13D (unc-13 homolog D)
- VIP (vasoactive intestinal peptide)
- VPS35 (VPS35 retromer complex component)
- VPS4A (vacuolar protein sorting 4 homolog A)
- VPS4B (vacuolar protein sorting 4 homolog B)
- WLS (wntless Wnt ligand secretion mediator)

Identifier: GO:0051047
Synonyms: up regulation of secretion; up-regulation of secretion; upregulation of secretion
Parent terms: is a regulation of secretion; is a positive regulation of transport
Regulates: positively regulates secretion
Child terms with annotated genes: positive regulation of peptide secretion (39); positive regulation of icosanoid secretion (6); positive regulation of saliva secretion (1); positive regulation of mucus secretion (1); positive regulation of bile acid secretion (1); positive regulation of secretion by cell (115)
